FBXL19 (F-box and leucine rich repeat protein 19)
Homo sapiens, ChEA3 tissue library, ovary

Content: genes co-expressed with the factor in samples of this tissue

Co-expressed genes (300):
RABL6, POLD1, BRAT1, FKBP8, MAP2K2, DDX54, ARFGAP1, TELO2, NELFB, FUS, CTB-50L17.10, BCAR1, PTOV1, CEP131, DVL1, SLC4A2, SNRNP70, FASN, LONP1, MAP1S, GTF2F1, FAAP100, NT5DC2, E4F1, STK25,
NEURL4, NCLN, BTBD2, RAB40C, UBE2O, SOX12, DAPK3, CHTF18, SH3GL1, PHRF1, MED16, XRCC3, ZNF598, TTLL12, TMEM161A, AP3D1, CAPN10, INPP5E, MAZ, WDR18, PNPLA6, CBX2, PIGQ, CORO1B, GPS1,
MTA1, TMEM259, C1orf159, TEDC1, HSPBP1, PRR12, DDX41, PPP1R9B, DUS1L, TMEM250, RAB11B, BCKDK, ZNF668, ERF, ANAPC2, THOP1, CLCN7, KATNB1, CASKIN2, RHBDD3, EVA1B, MCM2, ZNF444, MLST8, ZNF787,
FZR1, NPRL3, MCM5, SMARCA4, TCF3, SETD1A, RNF40, REPIN1, GPSM1, FZD2, IRF2BP1, DVL2, PMPCA, PUS1, NDOR1, TSSC4, FBXW5, CAD, ZSWIM9, TRIM28, KIAA2013, PTPN23, RNF26, HRAS, DGKZ,
GIT1, DNAAF5, GPR137, LTBP4, TBKBP1, PPP5C, MED24, PLEKHM2, SLC38A10, TLE5, ATP13A1, SCYL1, CHMP1A, ATP8B2, LRRC45, DHX34, SPINDOC, ZNF358, ATP13A2, CSNK1G2, CTBP1, REXO1, SPNS1, P3H3, NCOR2,
ABL1, TSPAN4, LZTS2, VPS18, AKAP8L, RNH1, GLI4, ARRDC1, CSK, TRMT1, MIB2, HDAC5, INTS1, KLC2, HNRNPA0, UPF1, ISYNA1, RNF126, FLYWCH1, NME4, MIGA2, ZNF219, SGTA, NISCH, BRF1,
TP53I13, PIDD1, CCDC85C, TAOK2, KREMEN2, TAF6L, HGS, SORBS3, HIRA, CACTIN, CORO7, WIZ, ATAD3A, PPAN, TMEM201, HCFC1, TAF1C, MAPK8IP3, SPOUT1, SDF4, MAP7D1, ASPNAT, JMJD4, ZNF512B, RECQL4,
MED25, CROCC, HNRNPM, PTGES2, CRTC1, DMPK, AMPD2, KLHL21, DAZAP1, RCOR2, ARHGAP39, RAI1, UNKL, CHPF, EIF3B, FDXR, NPHP4, CPLANE2, VARS2, TMEM94, GRWD1, GTF3C1, ZNF768, LMNB2, NAA60,
SBF1, C1QTNF12, TMUB1, PITPNM1, RANGAP1, SART1, FLII, DENND4B, TRAF7, RUSF1, CCDC124, MAD1L1, TRMT61A, PKN1, DDX49, METTL26, PKD1P6, BOP1, UBALD1, ULK1, LRWD1, CTXN1, DCAF15, ABHD8, CD276,
TBCD, RPS6KA4, EGFL7, ABHD17A, CCM2, BCL9L, TRMT2A, RRP1, KMT5C, OGFOD3, PTBP1, SLC5A6, SEMA4C, MBD3, RNF31, VARS1, AP2A2, TBC1D17, PRKAR1B, GFER, B4GALNT4, RABEP2, PEX16, GTPBP6, OGFR,
SLC19A1, DGKQ, PKD1P1, WASH3P, CHERP, MLLT1, TRABD, ZBTB12, IRAK1, SIX5, HDAC10, EHMT1, KLHL17, ZNF784, LMF2, POLR3E, VPS51, ADAM11, SLC39A13, TTYH3, PNKP, MAN1B1, DUS3L, DGCR8, CDK11B,
CIZ1, GCN1, GET4, WDR6, RCC1L, AKT1S1, PRMT1, GATAD2A, RBM14, CBX8, DMWD, ZNF282, CERS1, TYK2, GPR153, WDR24, CD151, ANKRD52, SURF6, DVL3, MAPK12, CCDC78, SGSM2, CRAMP1, FAAP20
